DENND4B (Homo sapiens): relations recorded in curated interaction databases

DENND4B interacts with CALM1 (BioGRID) [PMID 33961781]; CALM2 (BioGRID) [PMID 33961781]; CALM3 (BioGRID) [PMID 33961781]; CNPY3 (BioGRID) [PMID 36966971]; OTULINL (BioGRID) [PMID 31056421]; PLEKHJ1 (BioGRID) [PMID 33961781]; PRNP (BioGRID) [PMID 36543142]; RIGI (BioGRID) [PMID 32513696]; RNF123 (BioGRID) [PMID 29676528]; ST7 (BioGRID) [PMID 29395067]; ZMAT5 (IntAct/BioGRID) [PMID 28514442, 33961781].